Organism: Pseudomonas aeruginosa PAO1
Source: Gene Ontology annotations
Aspect: biological process
Evidence codes: IBA biological aspect of ancestor; IEA electronic annotation

Genes annotated directly (1):
- PA3446 (NAD(P)H-dependent FMN reductase): involved in, IEA

Genes annotated directly: involved in, IBA (6):
- msuD (methanesulfonate monooxygenase)
- PA2090 (hypothetical protein)
- PA2598 (hypothetical protein)
- PA2600 (hypothetical protein)
- PA3444
- PA3954 (hypothetical protein)

GO term: alkanesulfonate catabolic process
The chemical reactions and pathways resulting in the breakdown of alkanesulfonates, the anion of alkanesulfonic acids, sulfonic acid derivatives containing an aliphatic hydrocarbon group.
Identifier: GO:0046306
Synonyms: alkanesulfonate breakdown; alkanesulfonate catabolism; alkanesulfonate degradation; alkanesulphonate catabolic process; alkanesulphonate catabolism
Parent terms: is a alkanesulfonate metabolic process; is a sulfur compound catabolic process
